TLX1 (T cell leukemia homeobox 1)
Homo sapiens, ChEA3 tissue library, adipose

Content: genes co-expressed with the factor in samples of this tissue

Co-expressed genes (300):
OR1M1, VAX1, NAT16, RP11-1379J22.7, AMHR2, DMBX1, SPANXN1, AC018865.5, CABP2, AC139712.2, KLK3, C19orf84, GABRQ, GGT2P, SPANXN2, PRR30, MROH3P, PRR21, KLF2P2, SSX4, SSX4B, KRT9, FOXG1, PRR20C, NCAN,
HM190170.1, AL356289.1, SDR42E2, KIR3DL3, OR5B21, ZIC3, HTR1E, SLC5A5, ALG3P1, ZNF859P, MYO1A, TCHHL1, ERVW-2, RP11-147B8.4, RP11-159H10.1, TEX13D, U82695.5, AC009299.4, MTCO3P4, RP11-432M8.5, GOLGA6D, MPIG6B, RP11-1023L17.2, RP11-483E23.2, GOLGA6L7,
AC023491.2, KIR3DL2, ITIH6, EEF1GP6, OR11I1P, NUTM1, KRT16P3, RP11-404K5.2, KLK6, OR1I1, SCGB3A2, LDHBP1, RHBG, LRFN2, USP17L13, OR6B2, C13orf42, SPATA31E2P, TNFRSF13B, ABHD12B, AK6P1, TBC1D21, RP11-305F5.2, LMX1B, C3P1,
AC069513.1, CYP2A13, CYP2F1, GOLGA6L1, SPATA31A7, OR7E129P, DPYSL5, RP11-566K19.12, PRAMEF25, CDHR4, CALB1, OPN1MW3, GARIN6, GPR139, RP11-240B13.2, RP11-216N14.5, MUCL3, TMEM95, KLF2P4, ASIC4, OR6D1P, RP11-798K23.3, CALN1, HAP1, C20orf144,
RP5-859M6.1, SCN2B, LL0XNC01-16G2.1, OR6P1, TTLL2, MTCYBP20, USP17L2, REXO1L1P, PLEKHD1, OR7E145P, ABCD1P2, RP11-125H8.1, MUC17, TBC1D3P2, MTND5P21, MAST1, DNAH2, VWA7, OR1D2, PHOX2B, DCAF8L1, IFNL3, DNAJB8, LRTM2, LBX1,
ZDHHC22, CATSPERG, CHRNB4, TPRX1, RP11-24M17.5, PRR19, IGFL1, MTCO1P25, CFAP99, KRTAP10-9, HMGB1P39, RDH8, KRTAP10-5, TTBK1, EMX1, MUC12, ANKRD34C, KRT8P22, HRG, HTR1A, SFTPB, RIMS2, GPR26, CT45A2, KNOP1P5,
OR2AF1P, TPM3P2, SLC12A3, TAS1R2, KRTAP10-11, SPMIP8, TBX10, GABRP, UBE2DNL, OR11H13P, HSPB9, MTCO1P49, CT476828.20, TFAP2D, CACNA1F, CYP2A7P1, MAP3K15, GS1-388B5.1, FRMPD2, OR1D4, CCER1, LRTOMT, RP11-505K1.1, KLK2, HHLA1,
SPATA31D4, RP11-417J1.3, IFNL2, PPP2R2C, SMR3A, OPTC, NADSYN1, GOLGA6L22, FAM169BP, ST8SIA5, RP11-624J6.2, RP11-25D10.2, POU2AF1, RP11-989E6.11, POM121L3P, KRT42P, ZNF556, CYP2B6, PHF21B, DNM1P34, RSPH10B2, CUX2, NIBAN3, OTOG, ESPNP,
KCNH6, KCNA7, GOLGA8F, PLA2G2D, CAPN12, NXPH1, LHFPL4, FGD5P1, RUFY4, OPN1LW, ZNF716, MAS1, BCL9P1, SLC22A11, ZNF620, RNASE11, HNRNPA1P6, KLHL40, AGBL4, LRRK1, SSX5, RSPH6A, SPATA31E1, KRTAP9-6, GPR55,
COX6B2, PTGES3L, WASF1P1, IGFN1, PROM2, RP11-390M11.1, OR2AT4, AK6P2, KCNK18, HNRNPDP1, RP11-823P9.3, AC105339.1, MUC3A, EIF4E1B, B3GALT5, CYP11B2, RP11-605F14.2, SLC22A8, LCN9, C16orf96, AP005901.1, CFAP74, PRR20A, PRR20B, PRR20D,
PRR20E, TMEM91, OPRPN, CYP8B1, SPATA31B1P, MROH7, DUOX2, LPO, KCNK10, SP7, GRM2, KRTAP10-10, USP17L20, RP11-144M17.1, TCEAL5, SPMIP5, RP11-638I8.1, STRC, MFRP, TERB1, NPAP1P6, HTR3C, MTCO3P43, RP1L1, MTND5P9,
RP11-313I2.7, HHLA2, MYT1L, CA5A, ZFHX2, OR2AT2P, U82671.8, GFY, DMP1, C1orf94, NPAP1, PRSS40A, SLC35E3, USP17L23, HTR1D, SVOP, AL354828.2, HRH3, MTND6P9, IL40, SPATA31D3, MYADML, TSPAN10, ACTL11P, SPDYE14
